Gene list: Hypothyroidism
Species: Homo sapiens
Database: Enrichr library GeDiPNet 2023
Set type: genes associated with a disease
Resource: http://gedipnet.bicnirrh.res.in/

Genes (332):
FOXK1, HCG22, SOX3, GTF2I, PIK3CA, PTRH2, IL2RA, BAZ1B, GNAS, CBLB, RAB5C, CD247, LINC01387, CLPB, SKIC2, KAT6B, PLXNC1, RAB5B, HLA-DRB1, IFNG, GAS1, PDE8B, STK25, UBASH3A, ARL6IP6,
MED7, TSHB, SAA1, MB21D2, POLG2, SALL1, MIR3681HG, SKIC3, SRD5A3, LRRC8A, SLC25A4, KEAP1, DCAF17, BHLHE40, DUOXA2, RAD51B, TMEM67, DLEU1, ALX4, PDGFB, MT-TN, C1QTNF6, RAG2, NF2, DUOX2,
TSHR, ACP5, MT-TH, MAGEL2, PNPT1, FUCA1, SLC66A1, MCM8, SPATA13, GCH1, TRANK1, ROBO1, CEP57, FMNL1, GLI2, PTPN22, WDR11, ARID1B, MEN1, IL12RB2, PROP1, UBR1, RERE, SH2B3, PHIP,
BRAF, EXT2, KDM5C, NFKB1, SCN4A, GPR161, KCNJ10, DNAH1, APOE, GLI3, ENPP1, RNASEH2B, POGZ, APC, RNASEH2C, HPD, INSR, CPT1C, TBL2, HSD17B3, MPDU1, TANK, EDARADD, SEMA3E, KARS1,
EFEMP2, CD2, UFD1, POU3F4, HBB, FOXE1, SLC30A10, PHF21A, RBM28, MT-CO2, ITCH, RSBN1L, CCN4, FGFR1, FANCI, CTNNB1, TNFRSF14, LINC00824, STAT4, RMRP, FADS2, RREB1, LHX3, STUB1, CDON,
ARNT2, MT-TS1, LINC00299, RASGRP1, POLG, TF, JAK1, SIX3, LINC01301, RFC2, THRA, PMM2, ZIC2, CAMK4, PTCSC2, DLL1, CLIP2, PRDM16, BUB1B, HECTD4, SLC26A4, TYK2, KCTD19, AKT1, GPC1,
IQSEC2, LHX4, TMEM131, ELMO1, LIMK1, IQCN, ARVCF, HORMAD2, TRHR, ADCY7, TNFRSF11B, CHD7, JMJD1C, CD80, GP1BB, TIMMDC1, ACAP1, IL7R, NKX2-1, DCLRE1C, LRP4, SHH, GNE, FGF8, NODAL,
RRM2B, PIK3R5, ARID5B, ELN, GTF2IRD1, SOX2, LPP, ADA, SBF1, SLC25A37, RET, PDE10A, DDOST, TG, CDH13, MT-ND5, FLII, MT-TL1, CD226, TBX1, VAV3, IGHGP, ITK, TSC1, CTNS,
TSC2, SRY, GABRD, TGIF1, HESX1, CASC19, TRIM8, FYN, LINC01934, MT-ND1, LIFR, HNF1B, SKI, IGSF1, CP, KCNH7, XRCC4, ALMS1, PIEZO1, GNB1, SUFU, WFS1, STAT1, RAI1, KCNAB2,
FOXI1, TANGO2, TREX1, DISP1, PTPN11, MT-CO3, BACH2, DEAF1, MT-TL2, IYD, IRF5, IFNG-AS1, PROKR2, PCSK1, PIK3C2A, TNFRSF1B, AIP, FOXP3, ATXN2, LIG4, SOX2-OT, RAG1, NRG1, MT-ND4, OTX2,
PLVAP, TPO, PAX8, BUB1, PANX1, BTNL2, IFIH1, NAA25, MYH15, NPHS1, SLC16A2, KYNU, FMR1, ALG8, DNM1L, SAMHD1, AGO2, SGPL1, MACIR, EIF2AK3, IL2RG, TWNK, COMT, HNF4A, ADAR,
NFATC1, PVT1, FOXH1, TRIP13, OPA1, IP6K3, HIPK1, MT-TF, IRF4, MT-TS2, MARS1, DACT1, SMARCB1, LEP, RNASEH2A, MT-ND6, DNAJC19, PLEKHA1, FBLN5, CRIPTO, TP63, MT-TQ, INPP5B, POU1F1, HIRA,
ABCC6, SH2D2A, HJV, PHRF1, FLT3, ADNP, GATA1, SEC24C, NKX2-5, MICOS10, FGD2, COL4A1, CDH23, LINC02357, AHI1-DT, NEK6, LINC02621, LEPR, STEAP3, MT-CO1, C12orf76, MT-TW, EXOSC2, LRBA, PTCH1,
PCAT1, BUB3, POMC, THRB, PTEN, SLC5A5, RAB20
